Organism: Homo sapiens
Source: DGIdb

Targets (5):
- CSF1R (colony stimulating factor 1 receptor): inhibitor; GuideToPharmacology
- PDGFRA (platelet derived growth factor receptor alpha): inhibitor; GuideToPharmacology
- FLT3 (fms related receptor tyrosine kinase 3): inhibitor; GuideToPharmacology
- PDGFRB (platelet derived growth factor receptor beta): inhibitor; GuideToPharmacology
- KIT (KIT proto-oncogene, receptor tyrosine kinase): inhibitor; GuideToPharmacology

Compound: AC710
